Organism: Bos taurus
Source: Gene Ontology annotations
Aspect: biological process
Evidence codes: IEA electronic annotation

Genes annotated directly (2):
- CSF2 (colony stimulating factor 2): involved in, IEA
- IL5 (interleukin 5): involved in, IEA

GO term: positive regulation of podosome assembly
Any process that activates or increases the rate or extent of podosome assembly.
Identifier: GO:0071803
Synonyms: up regulation of podosome assembly; up-regulation of podosome assembly; upregulation of podosome assembly
Parent terms: is a positive regulation of protein-containing complex assembly; is a regulation of podosome assembly; is a positive regulation of plasma membrane bounded cell projection assembly
Regulates: positively regulates podosome assembly
